Organism: Homo sapiens
Source: Rat Genome Database disease ontology annotations
Evidence codes: EXP inferred from experiment; ISO sequence orthology

Genes annotated directly (3):
- TLR2 (toll like receptor 2): ISO PMID:18354210
- ICOS (inducible T cell costimulator): ISO PMID:12421962
- RNASE3 (ribonuclease A family member 3): EXP from CTD PMID:21696142

Further genes annotated to more specific terms (261):
ABCB1, ACE, ACTA2, ADA, ADA2, ADAM17, ADIPOQ, AGER, AICDA, AKT1, ALOX5, ANTXR2, AOC3, AQP4, ASAP1, ASIP, ATF3, ATM, BATF2, BATF3, BAX, BTK, BTNL2, C1R, C3,
C5, CAMP, CBS, CCDC122, CCDC88B, CCL1, CCL19, CCL2, CCL22, CCL4, CCL5, CCR2, CCR5, CD14, CD163, CD1D, CD209, CD274, CD36, CD40LG, CD86, CD8A, CEBPB, CFB, CFH,
CFTR, CHI3L1, CHIT1, CIITA, CISH, CLEC4M, COL1A1, COL3A1, COMT, CORO1A, CRHR1, CRHR2, CRP, CSF3, CXCL1, CXCL10, CXCL11, CXCL2, CXCL5, CXCL6, CXCL8, CXCL9, CYBB, CYLD, CYP27B1,
CYP2B6, CYP2C19, CYSLTR1, CYSLTR2, DDIT3, DEFB4A, DUSP14, EGFR, ELANE, EREG, F2, FCGR1A, FCN3, FLG, FN1, FOXP3, GAPDH, GBE1, GBP5, GC, GGT1, GPA33, GSN, GSTM1, GSTT1,
GZMA, HAS1, HAVCR2, HLA-A, HLA-B, HLA-DPB1, HLA-DQA1, HLA-DQB1, HLA-DRB1, HMOX1, HP, ICAM1, IDO1, IFNAR1, IFNG, IFNGR1, IFNGR2, IGF1, IKBKG, IL10, IL12B, IL12RB1, IL13, IL15, IL15RA,
IL17A, IL17D, IL17F, IL18, IL1A, IL1B, IL1R1, IL1RN, IL2, IL22, IL23A, IL23R, IL27, IL27RA, IL32, IL33, IL33R, IL4, IL4R, IL6, IL6R, INHBA, IRAK1, IRAK3, IRAK4,
IRF1, IRGM, ISG15, ITGB2, ITIH4, JUN, KIR3DL1, KIR3DS1, KIT, KLRK1, LACC1, LAMP1, LCN2, LEF1, LEP, LEPR, LGALS3, LGALS9, LGALS9C, LRRK2, LTA, LTF, MAPK1, MAPK3, MARCO,
MASP2, MBL2, MICA, MIF, MIR146A, MIR155, MIR21, MIR30A, MMP2, MMP3, MMP7, MMP8, MMP9, MRC1, MT1X, MT2A, MX1, NAT2, NCR1, NFE2L2, NFKBIA, NOD2, NOS2, NRG1, NTRK2,
OTULIN, PARL, PDCD1, PDCD1LG2, PIK3CD, PIK3CG, PLAUR, PRKN, PTEN, PTGDR2, PTPN11, PTPN22, RAB32, RELA, RIPK2, RIPK3, RNASEL, RORA, RORC, SELE, SERPINF1, SERPING1, SFTPA1, SFTPB, SFTPD,
SIRT1, SLC11A1, SLC6A14, SNAI1, SOCS1, SP110, SPP1, SPPL2A, SREBF2, STAT1, STAT2, STING1, TAP1, TAP2, TBX21, TF, TIRAP, TLR1, TLR10, TLR4, TLR6, TLR8, TLR9, TNC, TNF,
TNFRSF1B, TNFRSF8, TNFSF15, TNFSF8, TREM1, TWIST1, VCAM1, VDR, XRN1, ZEB1, ZEB2

Disease: Gram-Positive Bacterial Infections
Infections caused by bacteria that retain the crystal violet stain (positive) when treated by the gram-staining method.
Identifier: DOID:9002823
Synonyms: Gram-Positive Bacterial Infection
Parent terms: is a bacterial infectious disease
Child terms with annotated genes: listeriosis (18); Actinomycetales Infections (184); Bacillaceae Infections (8); Clostridium Infections (5); Streptococcal Infections (98); Staphylococcal Infections (34)
